GO term: channel regulator activity
Species: Schizosaccharomyces pombe
Database: Gene Ontology annotations
Description: Binds to and modulates the activity of a channel. A channel catalyzes energy-independent facilitated diffusion, mediated by passage of a solute through a transmembrane aqueous pore or channel.
Identifier: GO:0016247
Parent terms: is a transporter regulator activity
Child terms with annotated genes: channel activator activity (1)
Aspect: molecular function
Evidence codes: IBA biological aspect of ancestor

Genes annotated directly (1):
- yam8 (plasma membrane stretch-activated calcium ion channel Yam8): enables, IBA
